Set: Spz1 (mouse)
Species: Mus musculus
Database: Enrichr library TRANSFAC and JASPAR PWMs
Set type: genes with a predicted binding motif of a transcription factor near the promoter
Resource: http://jaspar.genereg.net/html/DOWNLOAD/

Genes (12):
- Snora61 (small nucleolar RNA, H/ACA box 61)
- Mucl2 (mucin-like 2)
- Snord116l1 (small nucleolar RNA, C/D box 116-like 1)
- 4930526I15Rik (RIKEN cDNA 4930526I15 gene)
- Vamp7 (vesicle-associated membrane protein 7)
- Ccl28 (C-C motif chemokine ligand 28)
- Snord116l2 (small nucleolar RNA, C/D box 116-like 2)
- Prss35 (serine protease 35)
- Ncf2 (neutrophil cytosolic factor 2)
- Atp6v0a2 (ATPase, H+ transporting, lysosomal V0 subunit A2)
- Rn4.5s (4.5S RNA)
- Snord116 (small nucleolar RNA, C/D box 116 cluster)
